Organism: Homo sapiens
Source: Harmonizome dataset PFOCR Pathway Figure Associations 2023
Set type: pathway

Genes (14):
ASAH1, ASAH2, B4GALT6, CERK, CERS1, CERS2, CERS3, CERS4, CERS5, CERS6, GAL3ST1, SGPP2, SPHK1, SPHK2

Gene set: PMC2674747__F1
Illustration of differences in the expression of genes for early steps of sphingolipid metabolism using a KEGG-based microarray analysis tool (GenMapp v2.1) that has been modified to display this pathway more completely (www.sphingomap.org) (Pathway Figure Optical Character Recognition, )
Study: PMC2674747
Link: https://pfocr.wikipathways.org/figures/PMC2674747__F1.html
